Gene list: POLR2A_liver_mm9_1 (part 2 of 3)
Species: Mus musculus (genes given as human orthologs)
Database: Harmonizome dataset ENCODE Transcription Factor Binding Site Profiles
Set type: transcription factor binding site profile
Association: gene-transcription factor binding site profile associations by binding of transcription factor near transcription start site of gene in cell line
Measurement: transcription factor DNA-binding by ChIP-seq

Genes, continued:
ELOVL3, LOC100129361, SWI5, FOXN2, CDKN1B, TMEM161B, MND1, CEPT1, ITPRIPL2, GDA, ACTG1, NFKBIA, TESK1, XBP1, NUDT19, PMEPA1, ECI1, GATA4, ZHX3, MKNK1, ACTR3, VTI1A, ATM, CNOT9, HP,
PHETA1, CTNNB1, PTK2B, OTUD3, GFPT1, UBALD1, SMIM15, CPS1, GTF2H1, SANBR, PSMA7, SNORA61, CTDNEP1, PCMTD1, PPP3CB, THRSP, NUCB1, CBX5, CRBN, EXOSC7, APOM, NAGS, APOBEC3B, TBCE, GAPDH,
SLC61A1, OGA, MGRN1, LGALS9, SHF, SRSF3, CTU2, EIF4G1, SGF29, SLC25A4, TCF7L2, CREB3, ANGPTL6, ANKRD46, WDR26, PON2, TNRC18, TIMM10, CCDC117, KHNYN, RPS13, CST3, FAU, EXT1, NFYB,
PCDH1, ADRB2, ELF1, BECN1, MAGEB3, MMP19, ZMYM1, ARL6, AMBP, NOTCH2, IPMK, ZBTB46, TMCO4, DNAJA3, ATG4B, TMEM143, DDX5, DCP1B, UBL3, SMG5, POFUT2, PSAP, RAB11A, PGLS, POLR3G,
LRRC41, SPSB3, BORCS6, SEC23A, ZSCAN29, MYO5B, SMG7, EMILIN1, H4C4, GATC, EML5, S100A1, PEG3, EXOC6, OCLN, DNAI4, DAZAP2, UBE2E1, HSD17B7, NEURL2, GNAI3, TBC1D15, CREG1, WDR5B, QSOX1,
UBE2M, GPR146, HPGD, NRP2, ZNF574, UBA3, UGT2B17, CYP1A2, ZC3H12C, ABCB9, ACOT9, ZNF318, TSC22D2, AFF1, DCTN3, SELENBP1, IGSF6, AGXT, ENKUR, H2AC6, COX20, RTF2, ZNF260, MLYCD, NUDT1,
MTAP, SPAG7, UTP15, TMX3, ZFAND5, FAM8A1, POU2F1, CCDC28B, RHPN2, SIRT4, ADAT3, CITED4, TFB1M, ABCF1, TCEANC2, PPP2R5C, SLC9A6, CEP19, CDK9, TFAM, TMEM230, ZNF341, BORCS8, STX4, SLCO2A1,
POLR2A, HHAT, PRDX1, FAM53C, UQCR11, UTY, CCDC59, ZNF777, DCPH1, OSBPL7, HAUS4, SEPHS2, NUP133, ZNG1A, CYLD, G2E3, SPR, PDCD2, NUCKS1, HNRNPR, SLC22A4, ERCC8, FEM1C, POLE4, UBB,
EMSY, ZNF275, AKAP1, CITED2, LAS1L, LRRK1, CAMK2N1, VAPA, TRAF5, CLK1, TC2N, ADCK5, SEPSECS, BDP1, EPAS1, IRF9, COL1A1, ARID1B, ANLN, MAP4K5, AQP11, UPP2, JKAMP, LRRC8A, APOA1,
CTNNAL1, DUSP7, TMEM116, CPSF2, RHOQ, CUTA, NDUFA1, SPINT2, PSMG1, RBP4, OPTN, MTARC1, RRS1, UBE3B, SLC35B3, USP18, TAX1BP1, GTF3C2, ZNF622, ISG15, GPR107, PPP2R5E, CZIB, SARS1, GSS,
DCTN4, TOMM34, OR10G4, MGST1, FAN1, PHKB, GRAMD2B, TLK2, SPOP, HTATSF1, SOCS5, SMIM19, EML6, GDI2, ANAPC2, MBNL2, MFSD8, THAP7, SERTAD3, PIGA, FAM169BP, RAD54L2, CHMP3, DDX6, GSTM1,
SRP72, XPNPEP1, RASIP1, SLC9A1, RPS27, ZNF18, UBE2Z, C10orf88, USP9X, CGN, ATP6V0A2, MRPL48, IAH1, POM121, EPHA1, ZNF787, ZNF750, HNRNPA3, WNT9A, RAPGEF6, AFF4, NDUFAF2, SLC22A5, DCLRE1B, NOP58,
PNPLA2, EFHD2, GLO1, ERGIC2, STXBP3, SS18, HELQ, NOL10, ACTR10, SEMA3F, UNKL, SEC24B, SNHG6, SNX11, SERINC5, RBM34, NUDT8, UBE2V1, TM9SF4, CDC37L1, BNIP3, RDX, STK4, CARS1, PSPH,
NMT2, ENO4, MEIOB, FLOT1, SAR1A, WDR77, PPP6R2, INTS3, CPEB2, MTNAP1, SLC2A8, NDUFB4, NUFIP1, IRS1, DYNLT3, TMEM70, GTF2A1, ZFYVE21, RAD1, HMGN5, YTHDF1, JUND, MYADM, CARNMT1, CR1L,
GNPAT, HFE, IER3, RARS2, ABCB6, INSIG1, ZNRF3, TMEM126B, AP2M1, TTF1, BRD1, FBXO21, MTIF2, TOM1L1, MAPK15, LAMTOR3, GCH1, IMPDH2, TMEM131L, SLC46A3, R3HDM1, NDUFV3, ARB2A, KIF11, PHF23,
ARIH1, BAP1, RPL26, TAF9B, SH2D4A, ZMAT2, AGPAT5, PRR16, XPO5, PROSER1, PLA1A, IMMP1L, PTTG1IP, RPS9, ZMYM5, CREB3L1, WNK1, PAWR, COL1A2, PAG1, IGSF8, DMAC2L, FKBP9, GPATCH11, NAT8B,
EMC8, INHBC, PSMA3, UBE2G2, C5orf24, RAD50, PEX11A, CYP4A11, AHSG, NEK9, CFHR1, AKIRIN2, TEX30, PSMB4, F12, GCSH, ANKFY1, CYP2J2, NXF1, ODC1, ZNF830, EPN2, POLR2C, TSSK6, CNOT2,
GLUL, EIF4E2, HINT3, FSCN1, PPA1, EDRF1, RSRC2, FOXK2, TMEM128, PRKAA1, RRP1B, KRCC1, ZBTB17, TMEM68, ZCCHC9, ARF4, ECI2, CERS4, H3C10, DPP3, MEX3D, ABL1, MOB3B, CHRAC1, APTX,
NOAZFP, NCBP2, HRAS, SCYL1, CDKN1C, UBR3, IFRD1, REV3L, IDH3G, AKAP8L, DMGDH, ELL2, ECHS1, ZRANB3, TRMT10C, CALCRL, JAM2, ECH1, TMEM59, BST2, NSUN5, TAOK1, TTC17, KLB, CYB5B,
LENG9, LRRC27, LTBR, RBL2, MLEC, NNT, F11R, ARSA, NATD1, DHCR24, NHERF2, DHDH, STK36, TIMP3, C9orf72, C4orf33, ACSL4, RIPPLY3, ATG4D, UTP4, RTKN, ARHGAP29, TRAP1, ARHGAP12, CRLF3,
RFC1, RNF8, SGMS1, SYNE2, MCAM, MAF1, TEX22, ANKRD16, CDC42BPB, EAPP, ZNF282, AHR, MEX3C, SLC35D2, XPR1, STYXL1, MRPS31, MTF2, ARHGAP26, SART1, TBC1D7, KAT2B, HSD17B10, XPOT, TCF3,
RAD9A, NUS1, SSBP1, GNPNAT1, STX16, GABPA, PIGM, THYN1, PRKCE, PHLDB3, LIAS, AGT, PPP1R15B, MIR21, PHC3, CD69, AFG2A, ARL8B, APOA5, UBN2, DNAJC2, BMAL1, MTO1, R3HCC1L, PAXX,
POGLUT3, DHRS11, FNDC3A, DIAPH1, CERT1, GDI1, EIF4E, BAZ1B, CEBPB, MRPL18, TMEM164, AMMECR1L, SLC25A3, LNX2, BAX, ARMCX5, NSMAF, TFCP2L1, RAB3GAP1, TMEM38B, PTBP3, WDR3, PCBP4, NGDN, TNRC6B,
PAH, ENTPD8, DUSP10, PSMF1, MAP3K8, ERI1, GBE1, STN1, SLC27A4, ANP32B, RAB13, RAMAC, TENT5A, FAM222B, HACL1, RPL23, RWDD1, FBXO11, FAM3A, TLCD4, TARBP1, SFMBT1, PROB1, LZIC, CD82,
NAPRT, F8A1, NUCLEOLIN, SERPINE1, HNRNPA0, NDUFA7, RNF19B, SIRT7, SDR42E1, UBE2S, OST4, MEF2D, USP34, TSLIG3C, RPL23A, CPTP, ORC6, KCTD2, UBE3C, DHX9, ANKLE1, FRS2, UGT2A3, HAUS1, NAA20,
ELOC, TRMT1L, ATP13A3, IRF8, KATNIP, ZNF436, OCEL1, ECPAS, RPAP1, RBM8A, AADAC, TMEM184B, THNSL2, POGZ, KIN, ERCC3, GGNBP2, BMPR1A, FUOM, NCKAP1, VCPIP1, PPARGC1B, NAA38, TSEN15, SNORD104,
FBXO22, PLEK, ACTR2, ERCC5, TMEM33, PNPLA6, VARS2, HYCC2, CMAHP, IRAK4, ALKBH1, USP12, SCAMP2, LMBR1, FKBP4, FANCC, STAT5B, TAX1BP3, ATP5PF, GPC4, SGO1, CMPK1, CCDC174, TCEA1, BBOF1,
NPM1, EXD1, CHCHD7, SNORD15A, SPATA6, BAD, ERBB2, TXNDC16, ARMH3, E4F1, SUCNR1, HEATR5A, C3, SCARB1, ARAF, CHERP, ELOB, SUCLG2, AGFG1, TAF2, BLOC1S4, PRLR, MCU, LHX2, MET,
FOXO1, BRD4, PDIA3, PDCD6, CCR10, WSB1, BRMS1L, TOB1, PARP9, C6orf62, ITGA5, RAB4A, TMEM25, GALNT18, LPAR6, SDHA, TSLIG3A, BAG1, PIGQ, ANO6, SMURF1, ATAD3A, SLX4IP, FAM91A1, RAP2A,
HSF1, PLSCR2, DHX34, SERINC4, ZFYVE16, FTL, MYH10, RNF141, RBBP6, SEC13, ZNF266, GSTP1, SPIN1, PRR14, NCOA4, RASL11B, NAAA, TEF, ANKRD10, JAG1, ADAT1, RPRD1B, NABP1, IL4R, MSH5,
GSK3A, COPE, TBL1X, FBXL21P, CYB561A3, PPP1R10, RPL9, DYRK1A, ZFYVE26, SMC5, SLC12A7, DPH1, MRTO4, HELB, FUBP1, H2AZ1, FDX1, ZNF207, D2HGDH, TMEM243, PHB1, TSPAN9, ABRAXAS2, KIAA0040, PON1,
DUSP19, FBXO4, ATF3, SLC11A2, SKIC8, DDHD2, VAMP1, NR5A2, COL4A2, DNAJC9, GTF2I, PLEKHB2, PRPSAP2, TM2D2, NDUFA2, PTP4A2, SRXN1, DNAJC30, STARD13, MAP3K11, FDX2, COQ8A, UBE2A, FAM76A, ADAM17,
CNPY4, TMEM138, GNG3, PCYT2, EIF3G, FAM227A, RPRD2, UNC5B, CMC1, DNM2, HMGB1, CAVIN1, ZNF14, C4B, OSBPL11, MTUS1, MERTK, CERS6, MRPL12, SKP2, BAZ2A, GATD1, ZNF790, BTBD19, CDS2,
EFNB1, B3GALT6, SEC61A1, ANKLE2, SHB, CERS2, STEAP4, MAGED1, NAB1, RPE, MED21, ADNP2, HNF1B, ASPSCR1, CPD, TCP11L1, LRIG1, NEO1, CLDN6, SAV1, ATP5ME, PRXL2B, ZKSCAN3, MRPS22, SUB1,
ITM2B, ENTR1, CD2AP, RPL32, MRPS9, HEATR3, F10, COA7, RNLS, C1orf216, ADK, NR1I3, RBM26, NUDT22, MTMR2, MLH3, LDLRAP1, ZNF24, PCNX1, GPALPP1, FICD, BBS7, PTMA, PEG10, L3HYPDH,
MPLKIP, PCK1, MIR3960, ABI3BP, MRPS10, ANKRD50, ARID4A, DACT2, PTPN6, SEMA5A, GLRX5, C3orf70, PSEN2, NUB1, PSMD7, USF1, UBLCP1, COQ3, TIAL1, WAPL, PURA, SESN3, FBXL15, ABHD16A, NR0B2,
DEAF1, PIGW, TOP2B, DNMT3A, RAB11FIP2, CCT5, SENP8, DELE1, KBTBD4, CCNL1, TRIM68, MRPS25, SURF1, BRAP, TMBIM1, SFR1, SLC4A4, MIDN, APPL1, ZNF771, SZRD1, CEP83, SNX33, SNORA44, ANKMY2,
PTCH1, PIERCE1, RPS17, NPLOC4, XKR6, RAB30, MSRB1, TMOD3, EIF1B, POLR2G, C1orf159, ZBTB9, UBAP1, GCAT, HPF1, TPD52L2, FUT8, RPF1, TATDN2, DDX17, BCL2L12, PSMD13, ACAD11, RBM4B, SLC12A2,
HNRNPL, DBP, ALDOC, PRMT7, MYL6, FAM13A, CDO1, GLYCTK, CCDC18, MAPK14, OR1Q1, MTMR14, BCO2, SNORD110, TXNL4A, ADSS2, ATP6V1H, GPRC5C, PPDPF, C15orf61, TINAGL1, NAPB, CCNQP1, ZBTB1, MKKS,
MNT, RABAC1, DNAJC22, KIAA0232, MTF1, ABI1, VPS4A, MTA2, MIR345, RAVER1, DRC9, H3C3, ST3GAL4, NAPEPLD, MRPL55, NDUFA8, SRA1, FUCA1, SAMD4A, DLEU2, BORCS5, DCAF17, PLEKHA5, OSBPL8, SPRYD7,
ZNF565, SLC20A1, SDE2, VHL, RNF19A, CEBPG, MIPOL1, PHF1, PECR, MAD2L1BP, STMN1, STAT1, BHMT, AP5S1, IFITM2, ERICH1, ZEB2, FKBP8, EXOSC2, MTOR, DENND4B, CTSL, ZNF143, F5, TXNDC11,
SPG11, CACYBP, HIRA, DHX30, SNX5, IRF2, CAMK2G, CYP3A7, TEP1, TMX4, CAMK1, H2AC20, AHCYL2, ACSF2, ATRIP, ROCK2, RPS26, ANP32A, MTMR11, MAP3K4, B4GALT1, IL4I1, SERBP1, CLK4, CHD4,
EXOC3, GTF2F1, ATP11C, CLASRP, BBS4, NDUFA11, GEMIN6, GNPDA2, CHST13, RNF13, TFCP2, LNPK, YWHAH, BHLHE41, TBC1D20, SLC25A19, WDR53, SDF2, TENT2, EMP3, DIP2A, TEN1, FAABTP, TMEM209, VASP,
UQCRQ, IGFBP1, CROT, SAMTOR, YBEY, LSM10, SKA3, HINFP, SNX9, SLC25A22, SDHAF2, C2CD2, KLHL12, LACTB2, INCENP, IST1, ANKRD13C, ZNF467, HGD, MIR15B, ZNF879, TRAPPC2L, CENPQ, DNAJB9, ARHGEF37,
DPY19L1, WWP1, GPD2, FAHD1, ARC, ALG12, CUL1, ZNF546, ARMCX1, NONO, AGAP1, CXADR, MRPL15, USP33, RPL13A, PELO, PPP4R1, POLR3K, DNAJC3, MAGIX, CPSF4L, USP53, EDC4, NPTN, H3C6,
ZFHX2, SURF4, GK5, ZNF263, OXLD1, CD164, SEMA4B, POLR2H, DGAT2, DDX23, SCAF1, CUL2, ELAVL1, GJA1, LMF2, TPST2, TICAM1, CHTOP, MTHFR, KIF13B, SPRY1, RRM2B, RNF216, DDI2, STK38L,
SPATA2L, MCM4, CMTM8, LGALS8, ABCA6, PZP, PPP1R3B, HS2ST1, NMT1, UIMC1, YOD1, AADAT, TTC9C, YWHAB, IKZF5, C1orf74, ACP2, MRPS35, COBLL1, TMEM165, CYP2C8, SETD1A, ARFIP2, AAR2, PDCD11,
CYCS, PNP, UCHL5, MAP3K12, HSD17B8, NUDT14, TAP1, VAMP3, CMPK2, CNBP, ANAPC13, BCL6, MPZ, MKRN1, DBT, CALR, VDAC3, RGL3, ELOVL1, ARNT, FOXJ2, SUSD6, SECISBP2, USP49, BAHD1,
NARS2, PINK1, CHCHD10, PTAR1, DGUOK, USP40, GZF1, LCP1, ULK1, WBP4, PTPN14, TTC19, C7orf25, FAM120C, MPHOSPH10, GSTCD, PTS, EPB41L2, NFAT5, SUMF2, SS18L1, DNAJC13, ABCC6, CPOX, EP400,
CLDN25, NFIB, GRTP1, MIR22HG, CEP170B, CCNK, SOX9, IFT52, TXNDC15, PIGG, HP1BP3, HIVEP2, SWT1, SNAP29, SLC35A4, ELAC2, TANGO2, MRPL49, YTHDC1, ITM2C, HPRT1, POMP, TBC1D10B, ABHD8, COX8A,
RBM6, SUZ12, ZNF43, SMOX, CSNK1D, C11orf24, H2BC13, MIB1, NRROS, SOCS3, FBXO42, MAN1A1, GGACT, ADAM10, MIR152, PPP1R27, CRKL, ZFAT, NDUFB8, CAPN10, RPAP2, TMEM17, ACMSD, PEMT, GPCPD1,
ANAPC5, UQCC3, PPP1R2, RANBP2, CHCHD5, COA6, REXO4, ERCC6L2, NPEPPS, ANKS1A, C21orf91, GPSM2, SH2B1, PIP4P2, ZNF865, ATP10D, TCIM, ACOT7, TIPRL, RPS6KB1, OR7D4, METAP1, ASCC1, INVS, SERPINF1,
ZNF236, KMT2C, RYK, NEU1, AP1S2, FBXO33, LRRC57, PUF60, EIF3L, PTPRJ, ADIPOR1, FAM234B, TBC1D25, GNG5, NUP93, PRMT2IP, TPM1, SYNRG, HPS3, TMIE, SUV39H1, RHOU, MED15, VIPAS39, SELENOI,
ZBTB24, SCPEP1, MATR3, NDOR1, CEP350, KIF1C, BAIAP2L1, MFAP1, OTUD4, LRCH1, FADS6, PMEL, TUG1, RDH16, SET, SMIM11, SAT1, CS, APIP, DENND10, SDC2, MAN2B1, ETF1, ETV6, INTS13,
LAMTOR4, HDHD2, RAB5C, TIMM17A, BLTP3B, PAK1IP1, STAT3, AUH, DHPS, SPC25, AK2, HIGD1A, RNF5, PI4K2A, MPV17, TMEM9B, HCFC1, ABCG8, PUM1, MESD, ZFP3, USP8, PPM1A, ASL, NAA60,
TMED9, EPC2, PRXL2A, BRPF1, TRIT1, TRPC4AP, SPIDR, CTSF, ARPC5, LOC102288414, STK10, CSTF3, SERPINA3, ENY2, UBE2H, WWP2, ARF1, UBC, B4GALT3, IER5L, ATG3, JPT1, HMBS, MRTFB, LUZP1,
GDAP2, CLDN5, SLC26A1, SLC15A4, LTAP1, SOWAHC, ARMH1, ARHGAP1, C11orf86, FAAP100, GPATCH2, FMO1, PPWD1, MUL1, ODAD4, WBP2, PAFAH2, MPP1, CHST8, COPG1, FUS, TAB3, MED13L, NEIL1, TPK1,
GPATCH8, SUSD1, NKAPL, TOPORS, EPC1, SLC26A11, MIF4GD, SLC71A2, CLEC16A, ASB3, PPIC, CD1D, CWC15, GUCD1, STRIP1, PIP5K1C, THAP12, GTPBP1, IWS1, SDHC, ADGRF5, EIF4G2, SAP18, KDM2B, GATAD2A,
BANP, C14orf119, HERC2, TIMM21, EPN1, MRPL37, UCP2, SNORD100, KLHL27, ZNFX1, CAT, TAF5, RPS3A, NKRF, FEZ2, ZNF274, PAQR7, MPHOSPH9, PARP16, PCTP, NDUFA13, HAND2, TLNRD1, RPS5, SNRPD3,
SIDT2, TAPBPL, CLCN4, FOXK1, PHF21A, YAE1, TMEM158, TNPO3, TRAM1, AP3B1, VEGFB, BTAF1, ONECUT2, SERGEF, THAP6, BUD23, EIF3M, ATL1, ATF2, REV1, ZSCAN12, SLC23A2, UFSP1, PKD2, H3C11,
DOHH, MIF, ACP1, NDUFS5, SPATA13, NUDT4, NPEPL1, NSUN2, YEATS2, FAF1, SREBF2, MIR194-2, TBK1, ASF1A, DUSP1, HSPA1B, PXDC1, LIN7C, NADSYN1, TMEM208, ARL4A, KRT18, MBLAC2, NEDD4, H4C8,
MRPL14, EIF3K, BTG1, C1orf198, HAX1, TMEM127, POLD2, ASGR2, KATNBL1, AKR1A1, SRSF5, SLC19A2, ORMDL3, DPY19L3, ATP7A, PDE8A, INTS14, CHMP7, TRIM8, SLC31A1, TBX20, PQBP1, DDX10, TBL2, MBL2,
CTSO, RPIA, RBM48, HMGCR, TMEM129, PKLR, EIF3D, AZIN2, MRPL52, GTF2A2, CYP4F8, AVEN, ALDOA, RHOT2, PJA1, ADCK1, LCA5L, SAYSD1, ZBED6, WDR37, DAND5, CENPA, CACUL1, QKI, CASP8AP2,
ELMOD2, KNOP1, EMC6, AASS, CLEC9A, GNB2, ESAM, MZF1, NRN1, EPM2AIP1, DVL3, DBNL, ZMAT1, IQGAP1, FOXA3, ADPRH, MIR484, EPB41, PPP4R3A, LRRC8D, C22orf23, DPP4, PEX19, ABRAXAS1, FZD8,
ISOC1, SASH1, TSEN34, DDHD1, PEX5, PDLIM5, CMTR1, HARS1, RASSF7, CDC42EP2, TP53I13, HTATIP2, SPSB1, ZMIZ2, ARHGAP42, SKAP2, EXOC5, SKIL, EPHX2, LBR, PSMD1, FAM43A, GTF2H3, CCDC71, DUS1L,
SELENOP, WDR74, TATDN1, METTL23, PSMC5, SORBS1, DEDD2, SEC63, DENND1A, USP45, ZBTB33, MIA2, NAA15, ZC3H15, H4C1, PPP1R8, MICOS13, ZC3H18, MZT2A, SAP30L, SLC39A1, SLC66A1, TNFSF12, ADAT2, CHMP5,
TCEAL9, PHIP, CCNL2, TAF5L, SPARC, TMEM79, ARPC2, SNRNP70, KPNA3, WDR43, ARL16, WDR46, VAMP4, CCDC91, NECTIN3, NDUFA6, RBM38, INTS6L, HJURP, MLLT10, ZNF653, SLC39A4, MKRN2, PIK3C2G, C1orf50,
ANG, EP300, DTNBP1, APOC1, DLL1, STX17, EMC1, NR1D2, PACSIN3, GLB1L, ACTN4, BRCA1, CEBPD, NOL12, BRF1, ALKBH5, WIPF2, TSEN54, APOBEC1, MEIS1, FLII, ATG14, CDKN2AIP, HSD17B13, RSL1D1,
NDE1, TDRD3, NRAS, ZDHHC6, RPL6, SLC25A5, CTSD, LIMD2, KLHL10, PRDX6, AMACR, TMEM63B, EGLN2, RTP3, TM2D1, KIF5B, RGL2, STRN, NDUFS1, RPL36A, KLHL36, TAF11, ITFG1, TUBB, TGFBR2,
TBL3, PAF1, SLC4A2, DPY19L4, SERPINE2, TRA2B, CNNM4, MCRIP1, ERCC6, NIPSNAP1, SNRPA1, GRK5, GPBP1, TIMM29, MAFG, SYDE2, TRIB1, PAM, SLC16A12, SNORD4A, PFKFB4, EBNA1BP2, MTG2, SLC2A2, IFNAR1,
LRRC63, ZNF91, PDIA4, GNL2, CHID1, DNAJC7, MRPS7, DDIT4, PMS1, OSBPL2, RPL39, NUP50, PRPF40A, ZNF362, FOXA1, TAPBP, ZNF638, VPS8, UNC50, ZCCHC17, LGALS3BP, PGM2L1, FXR2, EPHA2, PISD,
MRPS26, PRMT6, AK3, RNF111, DCP2, RPL35A, FLNB, SLC8B1, SMOC1, CRK, SLC16A2, TSC22D3, JMY, KLHL28, MYO1D, EHBP1, ADH1A, SENP6, RPS21, CHKA, POLDIP2, DEK, PDK2, GPKOW, LMBR1L,
CDC23, AHSA2P, ATRN, UBN1, PSMC6, PPP1CC, RRAGA, TNFAIP2, DTX3L, NUDT3, RRN3, C1S, SVBP, KIZ, ACO1, BCL9, ARL5A, ERF, CANT1, OTC, FHIP2A, MBD2, POLR1D, N4BP2L1, ID4,
ARHGAP21, IGSF11, MSL3, LRRC3, RAB10, ANKIB1, H1-3, KLC4, GLOD4, APBB2, KLF2, WDR44, PSMB10, PRXL2C, SELENOO, NDUFB9, ACOT12, ADD1, EPS15, FAM222A, SURF2, TRMT10A, EIF6, CAMLG, ELP3,
CCT7, MRPL13, CARHSP1, COLEC12, CDC42EP4, PTPN12, NFU1, DDT, NR1I2, DOCK5, OAF, TEAD1, FAM107B, NFIL3, RPLP2, MRPL21, INMT, COPS2, SMG1, FAM89B, FAM32A, CTTN, TMEM183A, NDUFS7, HMGXB3,
USP28, PCYOX1, TGFBR3, MITD1, TCF4, ZNF420, ARG1, PLAG1, C1orf21, EIF2S1, ZC2HC1C, PLCXD2, INTS12, CCT3, HPS6, ZCWPW1, FCGR2B, MORC4, ADHFE1, CSRNP2, CGGBP1, MRPL53, FBXO7, SLC37A3, PPIA,
WTAP, XPNPEP3, DIP2C, RFK, ZFP36L2, GCDH, HEATR5B, SNORD68, IL1A, MTMR4, APH1B, HSD3B7, MIR219A1, IQGAP2, CTNS, CCP110, HIBCH, RNF138, CAB39, SNX21, SMIM7, EIF4G3, MTRFR, BBIP1, PPIL6,
EZH2, ZNF32, COMMD2, FAM120AOS, VGLL4, TRA2A, CXXC5, TM7SF2, CEMIP2, LANCL2, GTF3C1, SMAD7, RGP1, TUSC2, PLK2, PEAK1, LATS2, SREBF1, APH1A, UGT2B7, TRIM25, HIF1AN, PRICKLE3, TXNDC12, POLR3C,
GEM, FOXQ1, HBEGF, SNORD49A, POLN, THOC1, AOX1, PRRT1, CGRRF1, PTEN, NKIRAS1, MAP2K1, RAPH1, PHB2, TMEM234, RFT1, CTPS1, RWDD4, DDRGK1, RCBTB2, STARD5, LZTS3, HNRNPA1, SLC25A30, AMIGO2,
CDV3, TRIAP1, PUS3, NUP153, SQOR, SEMA4G, TMEM170B, CCND1, SIN3A, KRT8, PACS2, ABCB8, MIR192, RNF123, CIDEB, PLPP3, TMEM250, TEPSIN, PIK3R2, HERPUD1, ENPP3, RTCA, DPYSL2, LAP3, P4HB,
ALDH9A1, CDKL5, RND1, CSDE1, ARL15, DCUN1D1, ACOT13, PITPNC1, HNRNPUL1, GMCL1, KANK2, HSCB, ZSCAN10, EMC7, GPR137C, DYNC2I1, KLF7, LARS1, ZC3H7A, RANBP6, NHSL1, JMJD4, SORBS3, BCAS2, CBL,
ZNF770, ELF3, ERBIN, EFCAB11, SCD, RPL28, IFI27L1, PET117, RHOBTB1, NADK, SGSH, BRCA2, FCF1, OXSM, ABHD6, PPP4C, KLKB1, PYCR3, ARL4D, DERL2, AIMP1, LRRC14, OSCAR, ESYT1, HYOU1,
TBCA, ZNF316, SLC25A40, H3-3B, AP5M1, CNKSR3, CIAO2A, MIS18A, FAH, TRIM65, SCAF8, RBPMS, IP6K1, BCR, PANK3, FOXP4, HDHD3, TRRAP, PHLDB2, RNF181, WBP1L, SEC11A, MFAP3, C8orf82, RCN2,
CDK11B, RGS5, GMEB1, COTL1, DPP8, CTSA, CCN1, SPTY2D1, SLC67A1, PCMTD2, STAG1, PALS2, NOPCHAP1, H3C7, CFH, WASF2, NGF, DMXL1, CCNT1, CDC42SE1, DOLK, TTC27, ATP5MC2, BPNT2, CYP2E1,
GALNS, IQCH, PHAF1, PEA15, SPNS2, SERPINI1, N4BP2, CSRP2, ITPR3, SLC6A13, SMAP2, SEC22B, TRAM2, MARVELD1, NPPC, TRIM32, KIAA1191, BCL2L1, HARBI1, EEF1G, VASN, GNS, GMDS, ZNF398, MACO1,
RPL30, MRPL20, BMPR2, RPS19, RBM22, TRIM56, PCIF1, VPREB1, PLEC, MYO1C, DLG5, ST3GAL1, RC3H2, SMC6, TIGD5, MAN2B2, ERO1B, B3GNT2, MRPS18A, SLC25A34, ASPDH, TRIM14, PPIE, TOR2A, PPID,
RPL14, ZNF502, PRKCA, VPS53, MPHOSPH6, GLG1, RABGGTB, TIGAR, PPFIA1, MARCHF6, HAUS8, LIN52, USP10, EXOC8, CYP20A1, EPRS1, METTL25B, XPC, PELI1, MRPL28, HLA-E, NFKBIE, C1orf53, TPP2, SNORA26,
DUSP11, STAU1, CYS1, NDFIP1, SLC60A2, PON3, DCAF11, CUL3, BLTP1, ADNP, MAGI3, DAP, MRPS18B, WDPCP, LUC7L2, IRGM, TSPAN12, MAU2, CHPT1, F2, CDCA4, SMARCC1, RUNDC3A, BOD1L1, ANXA5,
NECAP2, HYI, CECR2, SLC35E3, OR51A7, PLCG1, BCLAF1, PEPD, ZBTB41, PCSK4, HSPA1A, MDH2, MIR2861, B2M, ZRSR2P1, FADS3, RPS29, NRBP2, NFATC3, RNF113A, CAPZB, ENGASE, KANSL2, LOC102723903, PARP4,
ABCF2, LIN9, THAP1, METTL25, CYB5R3, ARHGAP35, SRP14, RPS18, COQ5, FAF2, AP2A2, PRP4K, INPP4A, SKIC2, ZNF326, RFX5, LPCAT1, CEP57, RIOX1, YKT6, SERTAD2, CES1, ASCC3, P2RY13, FOCAD,
GSPT1, PPA2, H1-4, NREP, KLF13, TUBGCP4, HUS1, TRNT1, PACSIN2, TAOK3, PROC, SEC16A, CFL1, GMEB2, HAUS2, PPP6R1, LMO4, FIBP, CYP8B1, ZBTB37, ATP1B2, GAREM1, FSAF1, COQ9, LZTS2,
MAPK8, TJP2, CIZ1, AP4B1, RBFA, H1-1, U2AF1, YBX1, BUD13, SLC29A2, KCNQ1OT1, AKNA, LONP2, AAMP, LRP5, GALNT7, PRADC1, BZW1, LRP4, NUP58, SLC25A11, DNAJC25, ZNF639, MCRS1, MARCHF8,
BLTP2, FASTK, NDUFB11, SRSF7, SPEN, TACC3, METTL22, SDF2L1, PIAS1, JAGN1, DPF2, ANKZF1, NSUN6, ZFAND2B, RDM1, KAZALD1, PCSK6, G6PD, MYO6, FABP4, CCNH, OSGIN1, MED1, RPL12, URB2,
MAFB, STX2, IDH2, RASSF10, GRB10, GTPBP6, TRAPPC6A, A1CF, ZNF219, SRP19, BTG2, IMP3, H2AC7, H2AX, TTC39B, HNMT, TMEM65, ZNF746, MEN1, PNPO, SPSB2, LOXL2, TLK1, TXLNG, PAIP2,
STYX, ITIH4, PHACTR4, EIF4EBP3, KLHL6, HNRNPA2B1, PSMD5, ANAPC10, HSP90AB1, DNASE2, ASRGL1, HNRNPU, NFS1, MICAL2, ESCO1, SNORA3A, SMIM14, CASP9, TMEM219, PXN, CLYBL, PIK3R4, BLMH, TBC1D8, COX19,
PIK3R3, NBEAL2, LDLRAD4, UCK2, MINDY1, FHIP2B, AFG1L, RNF186, KLF6, PPM1M, FGD6, GALM, SMAP1, FAM117A, U2AF2, PRIM2, PAQR8, COPB1, ZBTB16, FMO5, MRPL34, PSMC4, CHAC1, ORAI3, RERE,
CLTC, SPOPL, AP2A1, APC, RABGEF1, MDC1, MGAT4B, NOP56, CDH1, DUS3L, TM9SF2, ZBTB42, NSMCE2, UBE2B, RASSF5, ANKRD24, PDCL, CDAN1, NGLY1, PSMC3, NDUFB2, COX7B, XRCC6, HMGA1, PERP,
OXSR1, TAT, TAF12, HPX, ENO1, MCCC1, LOC100505767, XYLB, PIK3R1, LIPT2, ATP6V0E1, PSMB1, ETNK2, KIF2A, PEDS1, IQCK, STRADA, WDR76, ACADVL, METRNL, PYM1, B4GALT7, PFKL, PLSCR3, KAT8,
EFR3A, FOXO4, AGTR1, STK16, TUBG1, OPLAH, TMEM204, FADS2, CCDC51, LRRC56, LIPT1, TBC1D16, HDIP1, IGFBP2, BHLHE40, H4C3, USP15, DHODH, ACSL1, ZNF354C, SNUPN, NELFA, ALG10B, ERI3, ST13,
TMPRSS6, GC, USO1, DEPTOR, RWDD3, PSD, SCAMP3, COA4, EIPR1, WASHC1, WNK4, RNF215, SDHAF1, NFE2L2, FGB, PRODH, GCLM, SESN2, ILK, CCDC142, SBDS, PMM2, PEX11G, BRPF3, RIT1
